Synaptic term: synaptic signaling by nitric oxide
Species: Homo sapiens
Database: SynGO expert annotations, shown on human orthologs
Identifier: GO:0099163
Parent terms: under synaptic signaling
Child terms with annotated genes: regulation of synaptic signaling by nitric oxide (2)

Genes annotated directly (1):
- NOS1 (nitric oxide synthase 1): (Intact tissue, Genetic transformation, Whole-cell patch clamp) PMID 19038221

Further genes annotated to more specific terms (2):
WNT5A ROR2
